hepatocellular carcinoma (part 1 of 4)
Rattus norvegicus, Rat Genome Database disease ontology annotations

A liver carcinoma that has material basis in undifferentiated hepatocytes and located in the liver.

Identifier: DOID:684
Synonyms: adult liver cancer; adult liver cancers; HCC; hepatocellular cancer; hepatocellular cancers; hepatocellular carcinomas
Parent terms: is a adenocarcinoma; is a liver carcinoma
Child terms with annotated genes: childhood hepatocellular carcinoma (1); Ruijs-Aalfs syndrome (1); fibrolamellar carcinoma (4); hepatocellular clear cell carcinoma (5); aflatoxins-related hepatocellular carcinoma (2); Hepatoblastoma Caused By Somatic Mutation (2)
Evidence codes: IAGP association of genotype and phenotype; IDA direct assay; IEP expression pattern; IGI genetic interaction; IMP mutant phenotype; ISO sequence orthology; ISS sequence or structural similarity

Genes annotated directly (1221):
- Cdk12: ISO from ClinVar | exacerbates, ISO PMID:31519701
- Runx1: ISO PMID:17094378
- Ctsl: IDA PMID:15641152
- Tmc1 (transmembrane channel-like 1): ISO from ClinVar PMID:28492532
- Acox1: ISO from ClinVar; ISO from CTD PMID:12771043
- Myom1: ISO from ClinVar PMID:25741868
- Msh3: ISO from ClinVar PMID:28492532
- Hdac2: ISO from ClinVar | disease progression, ISO PMID:24448241
- Fat2: ISO from ClinVar PMID:28492532
- Spink1: ISO from ClinVar PMID:10691414
- Map3k8: ameliorates, ISO PMID:26560698
- Plk4: ISO from ClinVar; ISO PMID:21324136 | sexual dimorphism, ISO PMID:21324136
- Fanci: ISO from ClinVar; ISO from CTD PMID:28284560
- Tsc1: ISO from ClinVar; ISO from CTD PMID:21499249
- F2: ISO from ClinVar; ISO from CTD PMID:2821104 | severity, ISO PMID:7620113
- Mir340: ISO PMID:27998770
- Hhip: ISO from CTD PMID:18559595
- Ube2e2: ISO from ClinVar; ISO from CTD PMID:27914986
- Tfr2: ISO from ClinVar PMID:25741868
- Pttg1: ISO from ClinVar; ISO from CTD PMID:28284560
- Mir133a1: ISO PMID:30086463 | disease progression, ISO PMID:30086463
- Cdk14: ISO from ClinVar; ISO from CTD PMID:22922871
- Mir31: IEP PMID:25797269; ISO PMID:28623129 | severity, ISO PMID:25797269
- Pkm: ISO from CTD PMID:19363144
- Pbk: ISO from CTD PMID:28284560
- Kif23: ISO from ClinVar; ISO from CTD PMID:28284560
- Smarcb1: disease progression, ISO PMID:27111394
- Yap1: ISO from CTD PMID:29698666
- Apoc3: disease progression, ISO PMID:31211449 | susceptibility, ISO PMID:27547913
- Ednrb: ISO from ClinVar PMID:28492532
- Vegfa: ISO from ClinVar; ISO PMID:18544126; ISO PMID:27338800; 1 more | disease progression, ISO PMID:16835748 | susceptibility, ISO PMID:24445728 | treatment, IEP PMID:25999787; ISO PMID:18392108; ISO PMID:26930285; 1 more
- Gmps: IEP PMID:6861338; ISO from ClinVar
- Hamp: IDA PMID:29235098; IEP PMID:29235098; ISO from ClinVar; 1 more
- Hjurp: ISO from CTD PMID:28284560
- Pinx1: ISO from ClinVar | disease progression, ISO PMID:27221889
- Mir25: IEP PMID:21098710; ISO PMID:27298561 | severity, IEP PMID:24593846; IEP PMID:30191950
- Smad2: IDA PMID:18971187
- Cyp1a1: ISO from CTD PMID:15341023
- Hilpda: ISO PMID:31142329 | disease progression, ISO PMID:31142329; ISO PMID:35693827
- mt-Co1: IAGP PMID:2548155
- Mir145: severity, IEP PMID:30572504
- Cbr1: ISO from CTD PMID:21056497
- Cebpd: ISO from CTD PMID:14563831
- Ifna1: ISO from CTD PMID:17088986 | susceptibility, ISO PMID:29080269
- Aurkb (aurora kinase B): ISO from ClinVar; ISO from CTD PMID:28284560
- Apof: ISO from CTD PMID:28284560
- Gapdh: ISO from CTD PMID:16767786
- Hspa9 (heat shock protein family A (Hsp70) member 9): ISO from ClinVar; ISO from CTD PMID:21472284
- Hfe: ISO from ClinVar PMID:11875012; ISO PMID:20019189 | disease progression, ISO PMID:29642405
- Dnase1l3 (deoxyribonuclease 1L3): ISO from CTD PMID:28284560
- Cacna1s: ISO from ClinVar PMID:25741868
- Nras: disease progression, ISO PMID:21993994 | severity, ISO PMID:30685691
- Cbx4: ISO PMID:24838576 | disease progression, ISO PMID:23943028
- Vdr: ISO from ClinVar PMID:25741868; ISO PMID:29432829 | susceptibility, ISO PMID:20572305; ISO PMID:25541958
- Mir224 (microRNA 224): IEP PMID:22459148; IEP PMID:23913306; IEP PMID:23922662 | severity, IEP PMID:24923856; IEP PMID:27462777
- Vasn: ISO from CTD PMID:25826090
- Mtrr: susceptibility, ISO PMID:19035314
- Adh4: ISO from CTD PMID:28284560
- Tagln2 (transgelin 2): ISO from CTD PMID:21472284
- Lrat: ISO from CTD PMID:28284560
- Anxa2: ISO from ClinVar; ISO PMID:33675609
- Fah: ISO from ClinVar PMID:11476670
- Rgn: IEP PMID:21683810; ISO from ClinVar
- Birc7: exacerbates, ISO PMID:31964418
- Eng: IEP PMID:20368095; ISO from ClinVar
- Cp: ISO from ClinVar; ISO from CTD PMID:19229483
- Vipr1: ISO from CTD PMID:28284560
- Ccnb2: ISO from ClinVar; ISO from CTD PMID:28284560
- Gjb1: ISO from CTD PMID:17978847
- Ggcx: ISO from ClinVar PMID:16199547
- Med1: ISO from CTD PMID:20007298
- Dgke: ISO from ClinVar PMID:25741868
- Ift81: ISO from ClinVar PMID:25741868
- Thy1: ISO from CTD PMID:28284560
- Zfp36 (zinc finger protein 36): ISO from CTD PMID:28284560
- Abcb4: ISO from CTD PMID:22022477; ISS from MouseDO
- Ncoa2 (nuclear receptor coactivator 2): ISO from ClinVar; ISO PMID:28273073 | exacerbates, ISO PMID:22556267
- Hars1: ISO from ClinVar PMID:28492532
- Rrm1: ISO from ClinVar; ISO from CTD PMID:18230555
- Pfn2: ISO from ClinVar | disease progression, ISO PMID:35693827
- Oit3: ISO from ClinVar; ISO from CTD PMID:28284560
- Cul3: ISO from ClinVar PMID:25741868
- Mtdh: ISO from ClinVar | treatment, ISO PMID:26351209
- Birc2: ISO from ClinVar PMID:25741868
- Taldo1: ISO from CTD PMID:19436114; ISO from ClinVar PMID:25741868
- Apln: ISO from CTD PMID:28284560
- Ccm2: ISO from ClinVar PMID:25741868
- Cep63: ISO from ClinVar PMID:18414213
- Ska3: ISO from CTD PMID:28284560
- Kdm3a: ISO from ClinVar; ISO PMID:21607773
- Bicra (BRD4 interacting chromatin remodeling complex associated protein): ISO from ClinVar PMID:25741868
- Serpinf1: ISO PMID:27748324
- Pnpt1: ISO from ClinVar; ISO from CTD PMID:21472284
- Stat2: ISO from ClinVar PMID:25741868
- Ank3: ISO from ClinVar; ISO PMID:26652480
- Ddx3x (DEAD-box helicase 3, X-linked): exacerbates, ISO PMID:30297359 | sexual dimorphism, ISO PMID:16301996
- Ift172: ISO from ClinVar PMID:28492532
- Anks3: ISO from ClinVar PMID:25741868
- Sox30: disease progression, ISO PMID:30312695 | exacerbates, ISO PMID:30312695
- Ifnl1: ameliorates, ISO PMID:24769671
- Arid2: ISO from ClinVar; ISO from CTD PMID:21822264; ISO PMID:28498550 | disease progression, ISO PMID:25701229; ISO PMID:32071245 | exacerbates, ISO PMID:27351279
- Mir22: ISO PMID:21750200 | disease progression, ISO PMID:27811373 | severity, ISO PMID:23766411
- Ubr4: ISO from ClinVar PMID:25741868
- Csf2: treatment, ISO PMID:12731087
- Hoxd9: ISO from CTD PMID:28284560
- Abcb1a: IEP PMID:25625052; ISO from ClinVar; ISO from CTD PMID:17510421 | susceptibility, ISO PMID:23488625; ISO PMID:24175826
- Troap: ISO from CTD PMID:28284560
- Mug2: ISO from CTD PMID:28284560
- Ackr5 (atypical chemokine receptor 5): ISO from CTD PMID:28284560
- Kdm1a: ISO from ClinVar | severity, ISO PMID:23236241
- Myo5a: ISO from ClinVar PMID:25741868
- Pdcd1: disease progression, ISO PMID:21912640; ISO PMID:27034168
- Plxnb1: ISO from ClinVar PMID:25741868
- Pml: ameliorates, ISO PMID:26118777 | disease progression, ISO PMID:11511788 | exacerbates, ISO PMID:31144474
- Gpt2: ISO from ClinVar PMID:25741868
- Bax: treatment, IEP PMID:33841550
- Six1: severity, ISO PMID:17008870
- Ttc36: ISO from CTD PMID:28284560
- P3h1 (prolyl 3-hydroxylase 1): ISO from ClinVar PMID:25741868
- Pgd: ISO from ClinVar; ISO from CTD PMID:19363144
- Kmt2c: ISO from ClinVar; ISO from CTD PMID:22634756
- Reg3b: ISO PMID:10550309
- Flnb: ISO from ClinVar PMID:25741868
- Hal: ISO from ClinVar PMID:28492532
- Rrm2: ISO from CTD PMID:18230555
- Tgfb1: ISO PMID:28100771; ISO from CTD PMID:9029167
- Akr1b10: ISO from ClinVar; ISO from CTD PMID:21472284
- Mir154: ISO PMID:33195697
- Slc25a47: ISO from CTD PMID:28284560
- Vps13c (vacuolar protein sorting 13 homolog C): ISO from ClinVar PMID:25741868
- Dscaml1: ISO from ClinVar PMID:25741868
- Smarcc1: ISO from ClinVar | ameliorates, ISO PMID:32514535
- Dhfr: ISO from ClinVar; ISO from ClinVar PMID:28492532
- Magec2: ISO from CTD PMID:28284560
- Acsf3: ISO from ClinVar PMID:25741868
- Hao2: ISO from ClinVar; ISO from CTD PMID:28284560
- Kdr: ISO from ClinVar; ISO PMID:24445728 | disease progression, ISO PMID:19177438; ISO PMID:25333267 | treatment, ISO PMID:23660204; ISO PMID:25182707
- Ubr1: ISO from ClinVar PMID:25741868
- Sod2: ISO from ClinVar; ISO PMID:15869407; ISO from CTD PMID:16767786; 1 more | disease progression, ISO PMID:27221200 | susceptibility, ISO PMID:19731237
- Inpp4b: ISO from ClinVar; ISO from CTD PMID:29415082
- Nbea: ISO from ClinVar PMID:25741868
- Notch1: ISO from ClinVar PMID:15472075
- Pth1r (parathyroid hormone 1 receptor): ISO from CTD PMID:28284560
- Hnrnpd: IEP PMID:22318685; ISO PMID:20102719
- Igf2bp3: ISO from CTD PMID:28284560
- Apoa1: ISO from CTD PMID:21472284 | disease progression, ISO PMID:23935864; ISO PMID:31211449
- Mfn2: ISO from ClinVar PMID:16043786
- Ctsb: IDA PMID:15641152; ISO from ClinVar
- Ckap4: disease progression, ISO PMID:30901224
- Il18: disease progression, ISO PMID:26893476; ISO PMID:27470888 | severity, ISO PMID:29341496 | susceptibility, ISO PMID:27429592
- Prkn: ISO from ClinVar PMID:25741868 | severity, ISO PMID:28862485
- Rad50: ISO from ClinVar PMID:16385572
- Mir21: ISO PMID:20447717 | severity, ISO PMID:24963487 | treatment, ISO PMID:21749846
- Ccna1: ISO from CTD PMID:12029619
- Arg1: ISO PMID:17210712; ISO from ClinVar PMID:28492532 | disease progression, ISO PMID:30901224
- Foxm1: ISO from CTD PMID:15082532; ISS from MouseDO
- Rad54l (RAD54 like): ISO from ClinVar; ISO from CTD PMID:28284560
- Ehhadh: ISO from ClinVar PMID:25741868
- Traip: ISO from CTD PMID:28284560
- Cxcl10: disease progression, ISO PMID:28592115 | treatment, ISO PMID:27245433; ISO PMID:28638480
- Neil3: ISO from ClinVar; ISO from CTD PMID:28284560 | disease progression, ISO PMID:35693827
- Hnf4a: IEP PMID:20876809; ISO from ClinVar; ISO PMID:20876809
- Kdm3b: ISO from ClinVar PMID:25741868
- Ccl2: ISO PMID:27980102 | treatment, ISO PMID:12679798; ISO PMID:22402625; ISO PMID:27980102
- Lat: ISO from ClinVar PMID:25741868
- Ccne1: IEP PMID:17196522; ISO from CTD PMID:12029619; ISO PMID:29551768 | ameliorates, ISO PMID:28100771
- Fst: ISO from CTD PMID:12203361
- Anxa10: disease progression, ISO PMID:35693827
- Mir96: IEP PMID:28892647 | severity, IEP PMID:25813403
- Obsl1: ISO from ClinVar PMID:25741868
- Irs1: ISO from CTD PMID:1311924
- Jun: ISO from CTD PMID:20214788
- Mir494: disease progression, ISO PMID:25820676
- Kif11: ISO from ClinVar; ISO from CTD PMID:28284560
- Agpat2: ISO from ClinVar PMID:28492532
- Grin2a: ISO from ClinVar PMID:28492532
- Nrp1: ISO from ClinVar | disease progression, ISO PMID:25333267
- Axin1: ISO from OMIM; ISO PMID:10700176; ISO PMID:22960659; 2 more | disease progression, ISO PMID:26968103; ISO PMID:31514071
- Sbds: ISO from ClinVar PMID:12496757
- Phb1: ISO from CTD PMID:21472284
- Map3k7: ISO from ClinVar PMID:28492532
- Igbp1: ISO from CTD PMID:21339737
- Mir455: ISO from CTD PMID:35286011
- Nat2: ISO from CTD PMID:28284560
- Hmgcs2: ISO from ClinVar PMID:25741868 | disease progression, ISO PMID:28867541
- Vsig4: ISO from CTD PMID:28284560
- Tlr9: ISO PMID:18215354; ISO from CTD PMID:24990399 | treatment, ISO PMID:24452201
- Kif18b: ISO from ClinVar; ISO from CTD PMID:28284560
- Apoc1: disease progression, ISO PMID:31211449
- Slc17a5: ISO from ClinVar PMID:25741868
- Hspa5 (heat shock protein family A (Hsp70) member 5): ISO from ClinVar; ISO from CTD PMID:21472284
- Mir221: disease progression, ISO PMID:25817558 | treatment, IEP PMID:28096271; IEP PMID:31801250; ISO PMID:22009537; 1 more
- Il1b: susceptibility, ISO PMID:21653279
- Bcl2l1: ISO from CTD PMID:10629087; ISO PMID:28100771 | treatment, IEP PMID:33841550
- Rab3gap2: ISO from ClinVar PMID:25741868
- Mthfr: disease progression, ISO PMID:23996892 | onset, ISO PMID:19035314 | susceptibility, ISO PMID:17503006; ISO PMID:17659576
- Arfgef2: ISO from ClinVar PMID:25741868
- Gna11: ISO from ClinVar PMID:25741868
- Slc2a1: ISO from CTD PMID:8364915
- Ing3: ISO from ClinVar | treatment, IDA PMID:25156538
- Klkb1: ISO from ClinVar PMID:25741868
- Rara: ISO from CTD PMID:18026104
- Zic2: ISO from CTD PMID:28284560
- Wnt2: susceptibility, ISO PMID:28328801
- Bmper: ISO from ClinVar; ISO from CTD PMID:28284560
- Ikbkg (inhibitor of nuclear factor kappa B kinase regulatory subunit gamma): ISO PMID:17292824; ISO PMID:22176836; ISO PMID:25173965; 1 more | treatment, ISO PMID:22922425; ISO PMID:24971483
- Tmem237: ISO from ClinVar PMID:25741868
- Sack1d: ISO from CTD PMID:28284560
- Ptk2: IMP PMID:17203219; ISO from ClinVar; ISO from CTD PMID:14578863
- Insr: IEP PMID:23633480; IMP PMID:29610518; ISO from ClinVar
- Wdr76: ISO from CTD PMID:28284560
- Casp9: ISO from ClinVar | treatment, IEP PMID:29133031
- Zfpm2: ISO from ClinVar PMID:25741868
- Azgp1 (alpha-2-glycoprotein 1, zinc-binding): IEP PMID:26902423; ISO from ClinVar | disease progression, ISO PMID:22625427; ISO PMID:27993894
- Pygm: ISO from ClinVar PMID:25741868
- Dnah5: ISO from ClinVar PMID:24033266
- Tyms: ISO from CTD PMID:18019677 | susceptibility, ISO PMID:17659576
- Srsf2: ISO PMID:32372053 | disease progression, ISO PMID:29278882 | treatment, ISO PMID:28082404
- Whrn: ISO from ClinVar PMID:25741868
- Gdf2: ISO from CTD PMID:23936038
- Syne1: ISO from ClinVar PMID:25741868
- Mtor: ISO from ClinVar; ISO from CTD PMID:21147110 | severity, ISO PMID:25371154
- Letm1: ISO from CTD PMID:23392203
- St6gal1: ISO PMID:9331085
- Tbx3: ISO PMID:33577921 | ameliorates, ISO PMID:22811581; ISO PMID:26922018 | disease progression, ISO PMID:30578408 | severity, ISO PMID:29295731
- Ptgs2: IEP PMID:18373278; ISO from CTD PMID:11872629; ISO PMID:24759835 | severity, ISO PMID:15800977 | susceptibility, ISO PMID:24720952 | treatment, IEP PMID:25999787
- Mir34a: ISO PMID:29328457 | treatment, ISO PMID:25217526
- Morc2: ISO from ClinVar PMID:25741868
- Kmt2a (lysine methyltransferase 2A): ISO from CTD PMID:22634756
- C9: ISO from ClinVar; ISO from CTD PMID:19363144
- Dock2: ISO from ClinVar PMID:25741868
- Serac1: ISO from ClinVar PMID:25741868
- Col6a2: ISO from ClinVar PMID:12840783
- Nf1: ISO from ClinVar PMID:10712197
- Tnfsf10: ISO from CTD PMID:17326159
- Socs1: IEP PMID:18843197; ISO PMID:14614012; ISO PMID:15235874 | treatment, ISO PMID:22318090
- Sprtn: ISO from ClinVar; ISO from CTD PMID:25261934
- Lamc1: ISO from ClinVar PMID:25741868
- Clec4m: ISO from CTD PMID:28284560
- Myh3: ISO from ClinVar PMID:25741868
- Rictor (RPTOR independent companion of MTOR, complex 2): ISO from ClinVar; ISO PMID:29303510 | severity, ISO PMID:25371154
- Ticrr: ISO from CTD PMID:28284560
- Xrcc1: ISO from GAD PMID:15118671 | disease progression, ISO PMID:28927037 | severity, ISO PMID:23534753; ISO PMID:26918371; ISO PMID:32334466 | susceptibility, ISO PMID:14519756; ISO PMID:19194663; ISO PMID:22502666; 10 more
- Stat4: ISO from CTD PMID:23242368 | susceptibility, ISO PMID:26745093
- Fgf4: ISO from CTD PMID:25822088
- Kdm5c: exacerbates, ISO PMID:26503415
- Kank1: ISO from ClinVar PMID:25741868
- Gsdme: ISO from ClinVar PMID:25741868
- Comt: ISO from CTD PMID:15341023
- Magt1: ISO from ClinVar PMID:25741868
- Pole: ISO from ClinVar PMID:25741868
- Atp5pd: ISO from CTD PMID:21472284
- Fosb: ISO from CTD PMID:28284560
- Smarcal1: ISO from ClinVar PMID:25741868
- Colec10: ISO from CTD PMID:28284560
- Stat5a: ameliorates, ISO PMID:28100771
- Aspg: ISO from CTD PMID:28284560
- Mvk: ISO from CTD PMID:21147110
- Cyp2c6: ISO from ClinVar | susceptibility, ISO PMID:11021356
- P3h2: ISO from ClinVar PMID:28492532
- Hpd (4-hydroxyphenylpyruvate dioxygenase): ISO from ClinVar PMID:25741868
- Dlk1: ISO PMID:26569409
- Col1a2: ISO from ClinVar PMID:25741868
- Nfkb1: disease progression, ISO PMID:19797428 | treatment, IEP PMID:25999787
- Nus1: ISO from ClinVar PMID:28492532
- Hibch: ISO from ClinVar PMID:25741868
- Epcam: severity, ISO PMID:24616575
- Il12a: susceptibility, ISO PMID:20521253; ISO PMID:26631030; ISO PMID:27819525
- Col15a1: ISO from ClinVar; ISO from CTD PMID:28284560
- Cox7b2: ISO from CTD PMID:28284560
- Cap2 (cyclase associated actin cytoskeleton regulatory protein 2): ISO from ClinVar; ISO from CTD PMID:28284560
- Diras3: ISO from CTD PMID:28284560
- Acvrl1: ISO from ClinVar PMID:25741868
- Abca7: ISO from ClinVar PMID:25741868
- Mir29a: severity, ISO PMID:23285022
- Traf7: ISO from ClinVar; ISO PMID:31730901 | treatment, ISO PMID:31730901
- Kif4a: ISO from ClinVar; ISO from CTD PMID:28284560
- Lrp4: ISO from ClinVar PMID:25741868
- Cat: ISO from CTD PMID:33010264 | disease progression, ISO PMID:21907168
- Ctnnb1: ISO from OMIM; ISO from ClinVar PMID:10027390; ISO from ClinVar PMID:10435629; 4 more | exacerbates, ISO PMID:27276713 | severity, ISO PMID:19101982 | susceptibility, ISO PMID:26968103; ISO PMID:28328801
- Ctsd: ISO from CTD PMID:21472284
- Smad7: ISO PMID:25602745
- Nek2: ISO from CTD PMID:28284560
- Fasn: ISO from ClinVar; ISO from CTD PMID:14563831
- Pik3r3: treatment, IEP PMID:25999787
- Cdkn2a_v1: IEP PMID:16317707
- Rheb (Ras homolog, mTORC1 binding): ISO from ClinVar PMID:25741868
- Mir155: ISO PMID:27035278; ISO PMID:27531892; ISO PMID:28074870; 2 more | disease progression, ISO PMID:27035278
- Mecp2: ISO from CTD PMID:26189965
- Smo: disease progression, ISO PMID:25944162
- Ccng1 (cyclin G1): IGI PMID:25431954; ISO PMID:23804702; ISO PMID:27982046 | disease progression, ISO PMID:23804702 | severity, ISO PMID:19584283; ISO PMID:22835824 | treatment, IEP PMID:24034575; IEP PMID:26345095; ISO PMID:33543294
- Fgfr2: severity, ISO PMID:30952770
- Lrrc1: ISO from CTD PMID:28284560
- Tpo: ISO from ClinVar PMID:25741868
- Cbfb: ISO PMID:17094378
- Pdia3 (protein disulfide isomerase family A, member 3): ISO from CTD PMID:21472284
- Pnpla3: ISO from ClinVar; ISO PMID:21319195
- Smg9: severity, ISO PMID:34456727
- Ppat: IEP PMID:6327016
- Erp29: ISO from CTD PMID:21472284
- Snx27: ISO from ClinVar; ISO from CTD PMID:36029209
- Pgk1: ISO from CTD PMID:21472284
- Kdm8: ISO from CTD PMID:28284560
- Otc: severity, ISO PMID:30901224
- Stat3: ISO from ClinVar PMID:25741868; ISO PMID:28100771
- Pot1: ISO from ClinVar PMID:25741868 | disease progression, ISO PMID:23907815
- Gabrd: ISO from CTD PMID:28284560
- Med23: ISO from ClinVar PMID:25741868
- Mlxipl: ISO from CTD PMID:21147110
- Pkp1: ISO from CTD PMID:21472284
- Cebpb: ISO from CTD PMID:14563831; ISO PMID:30659195
- Dld (dihydrolipoamide dehydrogenase): ISO from ClinVar PMID:25741868
- Pqbp1: ISO from ClinVar PMID:25741868
- Grb7: exacerbates, ISO PMID:17634422
- Ccnd2 (cyclin D2): ISO PMID:31059558 | disease progression, ISO PMID:33320844 | severity, ISO PMID:33320844 | susceptibility, ISO PMID:22004425
- Gstt1: ISO PMID:20683151 | susceptibility, ISO PMID:23053942
- Ppp4r3c: ISO from CTD PMID:28284560
- Lrp5: ISO from ClinVar PMID:15024691
- Fyb1: ISO from ClinVar PMID:25741868
- Fancg: ISO from ClinVar PMID:28492532
- Bco2: ISO from ClinVar; ISO from CTD PMID:28284560
- Abce1 (ATP binding cassette subfamily E member 1): ISO PMID:21932399
- Adamts13: ISO from CTD PMID:28284560
- Abcc6 (ATP binding cassette subfamily C member 6): ISO from ClinVar PMID:25741868
- Adgrg7: ISO from ClinVar; ISO from CTD PMID:28284560
- Srebf1: ISO from ClinVar; ISO from CTD PMID:14563831
- Aadat (aminoadipate aminotransferase): ISO from ClinVar; ISO from CTD PMID:28284560
- Igf1: ISO from CTD PMID:28284560
- Isg15 (ISG15 ubiquitin-like modifier): ISO from CTD PMID:28919514
- Cdh1: IDA PMID:17295234; ISO from ClinVar; ISO PMID:30697077 | severity, ISO PMID:18837082; ISO PMID:24840851; ISO PMID:30697077
- Itih3: ISO from CTD PMID:19363144
- Smarca4: ISO from ClinVar; ISO PMID:24556940
- Pten: ISO from ClinVar PMID:16014636; ISO from CTD PMID:27022031; ISO PMID:29303510; 2 more | exacerbates, ISO PMID:12115563; ISO PMID:12673720 | severity, ISO PMID:29303510 | treatment, IEP PMID:31801250
- Kmt2b: ISO from ClinVar; ISO PMID:18320596; ISO from CTD PMID:22634754
- Mir411: disease progression, ISO PMID:30086881
- Braf: ISO from ClinVar; ISO from CTD PMID:27222248
- C3: IEP PMID:23245919; ISO from ClinVar PMID:25741868
- Cd36: ISO from ClinVar PMID:25741868
- Hras: ISO from ClinVar PMID:11150980; ISO PMID:15806265; ISO from CTD PMID:20118494; 2 more | treatment, ISO PMID:10791191
- Idh1: ISO from ClinVar; ISO from CTD PMID:21472284
- Sardh: ISO from ClinVar | severity, ISO PMID:30901224
- Ndufs4: ISO from ClinVar PMID:25741868
- Col7a1: ISO from ClinVar PMID:25741868
- Eogt: ISO from ClinVar PMID:25741868
- Smc3: exacerbates, ISO PMID:29996118
- Hps1: ISO from ClinVar PMID:25741868
- Tgfb2: ISO from CTD PMID:33010264
- Tgfa: IEP PMID:9060843; ISO from ClinVar; ISO from CTD PMID:15565109
- Pon1: ISO from ClinVar | disease progression, ISO PMID:35693827
- Alms1: ISO from ClinVar PMID:28492532
- Dnah11: ISO from ClinVar; ISO from ClinVar PMID:24033266
- Gdf15: ISO from ClinVar; ISO from CTD PMID:20512989
- Ckap2l: ISO from CTD PMID:28284560
- Tcim: ISO from CTD PMID:28284560
- Me1: ISO from CTD PMID:21147110
- Eaf2: ISO from CTD PMID:20564326
- Gldc: ISO from ClinVar PMID:12126939
- Nlrc5: ISO from ClinVar; ISO PMID:27338800
- Ern1: ISO from ClinVar; ISO PMID:20165882
- Cadm1: IEP PMID:17428255
- Sp110: ISO from ClinVar PMID:25741868
- Lztr1: ISO PMID:28622513
- Hp: ISO from ClinVar; ISO PMID:24259486; ISO PMID:31041878
- Psmb8: ISO from ClinVar PMID:24033266
- Rit1: ameliorates, ISO PMID:31247273
- Plac8: ISO from CTD PMID:28284560
- Ptprc: ISO from ClinVar PMID:25741868
- Ephb1: ISO PMID:28100771
- Chd4: ISO PMID:28486105 | exacerbates, ISO PMID:26095183
- Ythdf2: ISO from CTD PMID:28104805
- Bcl2: ISO PMID:28100771 | treatment, IEP PMID:33841550
- Nrap: ISO from ClinVar PMID:25741868
- Cd163: ISO from CTD PMID:28284560
- Mt1a: ISO from CTD PMID:17363595
- Iqgap3: ISO from ClinVar; ISO from CTD PMID:28284560
- Card14: ISO from ClinVar PMID:25741868
- Mir133b (microRNA 133b): severity, ISO PMID:30391496
- Tlr2: susceptibility, ISO PMID:21500195; ISO PMID:22859216; ISO PMID:27183918
- C6: ISO from ClinVar PMID:16199547
- Calr: ISO PMID:12096119 | exacerbates, ISO PMID:27055635 | treatment, ISO PMID:24997628
- Lama3: ISO from ClinVar PMID:25741868
- Piga: ISO from ClinVar PMID:10087994
- Tpx2: ISO from CTD PMID:28284560
- Mir107: ISO PMID:26191213; ISO PMID:27773820 | onset, ISO PMID:28079796 | treatment, ISO PMID:30738047
- Arid1b: ISO from CTD PMID:22634756
- Ncf4 (neutrophil cytosolic factor 4): ISO from ClinVar PMID:25741868
- Ivd: ISO from ClinVar PMID:28492532
- Akr1c2: ISO from CTD PMID:21472284
- Pdgfb: ISO from CTD PMID:20506153
- Ttll5: ISO from ClinVar PMID:16199547
- Col18a1: ISO from ClinVar | severity, IDA PMID:15739185
- Cab39: ISO PMID:28605041 | disease progression, ISO PMID:28605041
- Hoxa10: ISO from CTD PMID:28284560
- Actn4: ISO from ClinVar PMID:25741868
- Rb1: ISO from ClinVar PMID:10882758; ISO from CTD PMID:12029619 | treatment, IEP PMID:33841550
- Cep290: ISO from ClinVar PMID:25741868
- Sh3gl1: ISO from CTD PMID:33838155
- Igf1r: ISO from CTD PMID:17441810 | susceptibility, ISO PMID:24758241
- Ptpn13: ISO from ClinVar PMID:25741868 | disease progression, ISO PMID:26801674 | susceptibility, ISO PMID:16489062
- Met: IEP PMID:17311762; ISO from ClinVar PMID:10327054; ISO PMID:17154373; 3 more | severity, ISO PMID:29303510 | susceptibility, ISO from OMIM
- Zic5: ISO from CTD PMID:28284560
- Fancd2: ISO from CTD PMID:28284560
- Ubash3a: ISO from ClinVar PMID:25741868
- Carm1: IEP PMID:23912631
- Cbx7: ISO PMID:22041561
- Gnmt: ISO from CTD PMID:19146867; ISS from MouseDO
- Ikzf1: ameliorates, ISO PMID:25301737
- Col11a2: ISO from ClinVar PMID:25741868
- Sik2: ISO from ClinVar; ISO from CTD PMID:34491613
- Cep83: ISO from ClinVar PMID:25741868
- Ezh2: ISO from ClinVar; ISO PMID:24211739; ISO PMID:25226601; 2 more | susceptibility, ISO PMID:24040354
- Herc1: ISO from ClinVar PMID:25741868
- Tacc3: ISO from ClinVar; ISO from CTD PMID:28284560
- Casp3: treatment, IEP PMID:29133031; IEP PMID:33841550
- Slc27a5: ISO from ClinVar PMID:28492532
- Kbtbd11 (kelch repeat and BTB domain containing 11): ISO from CTD PMID:28284560
